Organism: Homo sapiens
Source: miEAA, miRTarBase mature

microRNAs (63):
- hsa-miR-103a-3p
- hsa-miR-107
- hsa-miR-122-5p
- hsa-miR-1285-3p
- hsa-miR-142-3p
- hsa-miR-155-5p
- hsa-miR-15a-5p
- hsa-miR-15b-5p
- hsa-miR-16-5p
- hsa-miR-195-5p
- hsa-miR-214-3p
- hsa-miR-29a-3p
- hsa-miR-29b-3p
- hsa-miR-29c-3p
- hsa-miR-30a-5p
- hsa-miR-30b-5p
- hsa-miR-30c-5p
- hsa-miR-30d-5p
- hsa-miR-30e-5p
- hsa-miR-3187-5p
- hsa-miR-3190-3p
- hsa-miR-331-3p
- hsa-miR-346
- hsa-miR-361-5p
- hsa-miR-3617-3p
- hsa-miR-3619-5p
- hsa-miR-374a-3p
- hsa-miR-424-5p
- hsa-miR-4291
- hsa-miR-4491
- hsa-miR-4657
- hsa-miR-4694-3p
- hsa-miR-4793-3p
- hsa-miR-497-5p
- hsa-miR-504-3p
- hsa-miR-508-5p
- hsa-miR-511-5p
- hsa-miR-5189-5p
- hsa-miR-5682
- hsa-miR-6079
- hsa-miR-612
- hsa-miR-624-5p
- hsa-miR-633
- hsa-miR-6503-3p
- hsa-miR-6512-3p
- hsa-miR-6514-5p
- hsa-miR-654-3p
- hsa-miR-661
- hsa-miR-671-5p
- hsa-miR-6720-5p
- hsa-miR-6828-5p
- hsa-miR-6830-3p
- hsa-miR-6833-5p
- hsa-miR-6838-5p
- hsa-miR-6849-3p
- hsa-miR-6860
- hsa-miR-6871-3p
- hsa-miR-761
- hsa-miR-766-3p
- hsa-miR-7703
- hsa-miR-891b
- hsa-miR-922
- hsa-miR-939-3p

microRNA set: ENTPD1
